Organism: Homo sapiens
Source: Enrichr library GO Biological Process 2026
Set type: genes annotated to a Gene Ontology biological process
Resource: http://www.geneontology.org/

Genes (47):
PIK3CG, DSC2, VCL, PIK3CB, CSRP1, ENTPD1, MEGF11, HBB, ACTG1, FGB, STXBP1, ITGB3, RAP2B, PLEK, FERMT3, CDHR2, CDHR5, CLIC1, HSPB1, MYH9, PPIA, UBASH3B, FGA, PDGFRA, CD99,
SLC6A4, TLN1, TYRO3, MIP, MYL9, ACTB, FIBP, FLNA, STXBP3, ACTN1, METAP1, XG, ILK, MEGF10, GATA1, FGG, MYL12A, P2RY12, TJP2, CXADR, GNAS, CEACAM5

Gene list: Homotypic Cell-Cell Adhesion (GO:0034109)
